microRNA set: PAN3-AS1
Species: Homo sapiens
Database: miEAA, NPInter precursor

microRNAs (1):
- hsa-mir-191
